immunodeficiency, common variable, 7
Homo sapiens, GenCC gene-disease validity submissions

Identifier: MONDO:0013862

Genes (1):
- CR2 (complement C3d receptor 2): moderate (autosomal recessive, Ambry Genetics); definitive (autosomal recessive, ClinGen) PMID:1702139 PMID:2471772; strong (autosomal recessive, Labcorp Genetics (formerly Invitae)) PMID:22035880 PMID:26325596; supportive (autosomal recessive, Orphanet) PMID:22035880 PMID:38817346
